Organism: Mus musculus (genes given as human orthologs)
Source: Harmonizome dataset MPO Gene-Phenotype Associations
Set type: phenotype
Association: gene-phenotype associations from phenotyping studies of knockout mice
Measurement: association by various assays depending on phenotype

Genes (41):
- ALX1 (ALX homeobox 1)
- ARID5B (AT-rich interaction domain 5B)
- ARSB (arylsulfatase B)
- BCL11B (BCL11 transcription factor B)
- BMP5 (bone morphogenetic protein 5)
- CHST11 (carbohydrate sulfotransferase 11)
- CREBBP (CREB binding lysine acetyltransferase)
- DLX5 (distal-less homeobox 5)
- FGF18 (fibroblast growth factor 18)
- FGFR2 (fibroblast growth factor receptor 2)
- FUZ (fuzzy planar cell polarity protein)
- GJA1 (gap junction protein alpha 1)
- GLI2 (GLI family zinc finger 2)
- HOXA3 (homeobox A3)
- HRAS (HRas proto-oncogene, GTPase)
- LMNA (lamin A/C)
- LTBP1 (latent transforming growth factor beta binding protein 1)
- LTBP3 (latent transforming growth factor beta binding protein 3)
- MIR140 (microRNA 140)
- MMP14 (matrix metallopeptidase 14)
- MMP2 (matrix metallopeptidase 2)
- MSX1 (msh homeobox 1)
- NPR2 (natriuretic peptide receptor 2)
- PAX7 (paired box 7)
- PHEX (phosphate regulating endopeptidase X-linked)
- PKDCC (protein kinase domain containing, cytoplasmic)
- PRDM16 (PR/SET domain 16)
- SATB2 (SATB homeobox 2)
- SCHIP1 (schwannomin interacting protein 1)
- SH3PXD2B (SH3 and PX domains 2B)
- SIX1 (SIX homeobox 1)
- SLC39A13 (solute carrier family 39 member 13)
- SOX11 (SRY-box transcription factor 11)
- TCOF1 (treacle ribosome biogenesis factor 1)
- TFAP2A (transcription factor AP-2 alpha)
- TIPARP (TCDD inducible poly(ADP-ribose) polymerase)
- TP63 (tumor protein p63)
- TRPS1 (transcriptional repressor GATA binding 1)
- WDR19 (WD repeat domain 19)
- ZEB1 (zinc finger E-box binding homeobox 1)
- ZIC3 (Zic family zinc finger 3)

Set: small maxilla
Underdevelopment of the Maxilla. (Human Phenotype Ontology, HP_0000327)
Link: http://www.informatics.jax.org/searches/Phat.cgi?id=MP:0004540
